Set: Rho protein signal transduction (GO:0007266)
Species: Caenorhabditis elegans
Database: WormEnrichr library GO Biological Process GeneRIF
Set type: genes linked to the term through PubMed papers that mention both

Genes (46):
sid-3, gdi-1, rac-2, vav-1, hif-1, spv-1, chin-1, dlk-1, cyk-4, wsp-1, act-1, rin-1, dapk-1, crml-1, cdc-42, smp-1, par-3, ksr-1, rab-5, egl-30, lin-45, bli-3, unc-73, let-502, gpa-12,
ina-1, rhgf-1, rho-1, egl-8, ced-10, vab-1, nca-2, rpm-1, plx-1, pix-1, cgef-1, dop-3, tbc-2, memo-1, par-6, pat-2, mel-11, sphk-1, unc-40, grk-2, erm-1
